regulation of type B pancreatic cell development
Gallus gallus, Gene Ontology annotations

Any process that modulates the frequency, rate or extent of pancreatic B cell development.

Identifier: GO:2000074
Synonyms: regulation of pancreatic B cell development; regulation of pancreatic beta cell development
Parent terms: is a regulation of cell development
Regulates: regulates type B pancreatic cell development
Aspect: biological process
Evidence codes: IEA electronic annotation

Genes annotated directly (1):
- CLOCK (clock circadian regulator): involved in, IEA
